# forelimb digit 2 phalanx pre-cartilage condensation

Organism: Mus musculus
Source: Alliance of Genome Resources curated wild-type expression
Aspect: anatomical structure

Genes expressed here (2):
- Gli1 (GLI-Kruppel family member GLI1): (TS21, RNA in situ) PMID:9152005
- Sox9 (SRY (sex determining region Y)-box 9): (TS21, RNA in situ) PMID:20034107

Identifier: EMAPA:17717
Parent terms: is a forelimb phalanx pre-cartilage condensation; part of forelimb digit 2 mesenchyme
